BDKRB1 (Homo sapiens): relations recorded in MSigDB transcription factor motif sets

BDKRB1 has its expression controlled by BACH1; BACH2; CEBPB; CRX; JUN.